Organism: Rattus norvegicus
Source: NCI-Nature Pathway Interaction Database, Enrichment Map gene sets
Note: members projected from human orthologs

Genes (28):
- Akt1 (AKT serine/threonine kinase 1)
- Bad (BCL2-associated agonist of cell death)
- Bcar1 (BCAR1 scaffold protein, Cas family member)
- Crk (CRK proto-oncogene, adaptor protein)
- Crkl (CRK like proto-oncogene, adaptor protein)
- Grb10 (growth factor receptor bound protein 10)
- Grb2 (growth factor receptor bound protein 2)
- Hras (HRas proto-oncogene, GTPase)
- Igf1 (insulin-like growth factor 1)
- Igf1r (insulin-like growth factor 1 receptor)
- Irs1 (insulin receptor substrate 1)
- Irs2 (insulin receptor substrate 2)
- Nck2 (NCK adaptor protein 2)
- Pdpk1 (3-phosphoinositide dependent protein kinase-1)
- Pik3r1 (phosphoinositide-3-kinase regulatory subunit 1)
- Prkcd (protein kinase C, delta)
- Prkcz (protein kinase C, zeta)
- Prkd1 (protein kinase D1)
- Ptk2 (protein tyrosine kinase 2)
- Ptpn1 (protein tyrosine phosphatase, non-receptor type 1)
- Ptpn11 (protein tyrosine phosphatase, non-receptor type 11)
- Pxn (paxillin)
- Rack1 (receptor for activated C kinase 1)
- Raf1 (Raf-1 proto-oncogene, serine/threonine kinase)
- Shc1 (SHC adaptor protein 1)
- Sos1 (SOS Ras/Rac guanine nucleotide exchange factor 1)
- Ywhae (tyrosine 3-monooxygenase/tryptophan 5-monooxygenase activation protein, epsilon)
- Ywhaz (tyrosine 3-monooxygenase/tryptophan 5-monooxygenase activation protein, zeta)

Pathway: IGF1 pathway
